# FOSCARNET

Organism: Homo sapiens
Source: Probes & Drugs

Targets (4):
- ERVW-4 (endogenous retrovirus group W member 4): biochemical pActivity 5.55
- LMNA (lamin A/C): biochemical pActivity 6.45
- RPL7 (ribosomal protein L7): inhibitor; biochemical pActivity 4.13; drug target
- UL54: inhibitor; biochemical pActivity 5.6
